Relations of Homo sapiens FAM110D in curated interaction databases, through Pathway Commons

FAM110D interacts with ACBD6 (BioGRID) [PMID 33961781]; ANKHD1 (BioGRID) [PMID 33961781]; ASB3 (BioGRID) [PMID 33961781]; CCNB1 (BioGRID) [PMID 33961781]; CCNF (BioGRID) [PMID 33961781]; CSNK1A1 (BioGRID) [PMID 33961781]; CSNK1D (BioGRID) [PMID 33961781]; CSNK1E (BioGRID) [PMID 33961781]; FAM83H (BioGRID) [PMID 33961781]; GAPVD1 (BioGRID) [PMID 33961781]; HOXB8 (BioGRID) [PMID 33961781]; KDM1A (BioGRID) [PMID 33961781]; KLHL15 (BioGRID) [PMID 33961781]; MAPK8 (BioGRID) [PMID 33961781]; MAPK9 (BioGRID) [PMID 33961781]; NDUFA2 (BioGRID) [PMID 33961781]; NDUFS1 (BioGRID) [PMID 33961781]; PASK (BioGRID) [PMID 33961781]; PNMA2 (BioGRID) [PMID 33961781]; RCOR1 (BioGRID) [PMID 33961781]; RCOR3 (BioGRID) [PMID 33961781]; TRIP6 (BioGRID) [PMID 33961781]; USP4 (BioGRID) [PMID 33961781]; ZNF618 (BioGRID) [PMID 33961781]; ZNF703 (BioGRID) [PMID 33961781].